# ER body

Organism: Arabidopsis thaliana
Source: Gene Ontology annotations
Aspect: cellular component
Evidence codes: IBA biological aspect of ancestor; IDA direct assay

A novel compartment found in plant cells that is derived from the ER. The structures have a characteristic shape and size (10 mm long and 0.5 mm wide) and are surrounded with ribosomes. They have been found in Arabidopsis thaliana and related Brassicaceae species.

Genes annotated directly (13):
- AT1G56080 (interactor of constitutive active ROPs protein): located in, IDA PMID:30770459
- AT1G16520 (interactor of constitutive active ROPs protein): is active in, IBA
- PYK10 (Glycosyl hydrolase superfamily protein): located in, IDA PMID:12581307
- MEB2 (Vacuolar iron transporter (VIT) family protein): is active in, IBA | located in, IDA PMID:23166355
- PIN1 (Auxin efflux carrier family protein): located in, IDA PMID:36398993
- AT5G23820 (MD-2-related lipid recognition domain-containing protein): located in, IDA PMID:23903439
- MVP1 (GDSL-like Lipase/Acylhydrolase superfamily protein): located in, IDA PMID:19880612
- AT4G15545 (PH-response transcription factor): is active in, IBA | located in, IDA PMID:30770459
- BGLU18 (beta glucosidase 18): located in, IDA PMID:19147648
- MEB1 (vacuolar iron transporter (VIT) family protein): is active in, IBA | located in, IDA PMID:23166355
- RNS2 (ribonuclease 2): located in, IDA PMID:21199950
- NAI2 (DNA topoisomerase-like protein): located in, IDA PMID:18780803
- AT4G27870 (Vacuolar iron transporter (VIT) family protein): is active in, IBA

Identifier: GO:0010168
Synonyms: endoplasmic reticulum body
Parent terms: is a intracellular membrane-bounded organelle
